microRNA set: Pulmonary Artery
Species: Homo sapiens
Database: miEAA, miRWalk Organs mature

microRNAs (1):
hsa-miR-21-5p
